Phenotype: pectoral artery
Species: Danio rerio
Database: ZFIN single-gene phenotypes, by affected structure or process
Description: The pectoral (subclavian) arteries originate from the dorsal aorta and takes the blood outward into the fin from the paired portion of the dorsal aorta posterior to the last aortic arch  Kimmel et al. 1993.
Identifier: ZFA:0005086
Synonyms: PA; subclavian artery
Parent terms: is a anatomical entity; is a artery; part of pectoral fin blood vessel
Aspect: zebrafish anatomy

Genes whose perturbation gives this phenotype (1):
- aqp1a.1 (aquaporin 1 (Colton blood group) a, tandem duplicate 1): (decreased amount) WT + MO1-aqp1a.1 ZDB-PUB-151218-1
